CCAAAGG
Arabidopsis thaliana, miEAA, miRBase Seed family mature

microRNAs (2):
ath-miR393a-5p, ath-miR393b-5p
